# EEM syndrome ORPHA:1897

Organism: Homo sapiens
Source: Enrichr library Orphanet Augmented 2021
Set type: genes associated with a disease
Resource: http://www.orphadata.org/

Genes (101):
ALDH3B2, AP1M2, ARHGAP8, ARHGEF16, ATP2C2, BICDL2, C1orf210, C6orf132, CBLC, CD164L2, CD24, CDH1, CDH3, CDS1, CGN, CKMT1A, CKMT1B, CLDN4, CLDN7, CNKSR1, CRB3, CTSV, DMKN, DSC3, DSG2,
DSP, EPCAM, EPN3, EPPK1, ERBB2, ERBB3, ESRP1, ESRP2, FGFBP1, FHIP1A, FXYD3, GJB3, GJB4, GJB5, GPR87, GRAMD2A, GRB7, GRHL2, GRHL3, IGSF3, IGSF9, INAVA, IRF6, IRX2, ITGB4,
KDF1, KLK10, KLK5, KLK6, KLK7, KLK8, KRT15, KRT16, KRT17, KRT19, KRT6A, KRT6B, KRT8, LAD1, LAMC2, LYPD6B, MAL2, MAPK15, MARVELD3, MYO5B, NECTIN4, NTF4, OVOL1, OVOL2, PAK6,
PKP1, PKP3, PPL, PROM2, PRSS22, PRSS8, RAB25, RBBP8NL, RHOV, RIPK4, S100A14, SACK1B, SACK1H, SCEL, SCNN1A, SERPINB5, SFN, SPINT2, TACSTD2, TFAP2C, TMEM125, TMPRSS11E, TRIM29, VGLL1, VWA2,
WFDC2
